Gene list: KALS-1
Species: Homo sapiens
Database: Enrichr library DepMap CRISPR GeneDependency CellLines 2023
Set type: genes whose CRISPR knockout reduces the fitness of a cancer cell line
Resource: https://depmap.org/

Genes (296):
AARS2, AASDHPPT, ABHD17A, ACACA, ACTR5, ADAT2, ADAT3, AKR1B15, ALG10, ALG10B, ALX3, ANAPC13, ANKRD11, ATMIN, ATXN10, BARD1, BRAT1, BRI3, BTAF1, C18ORF21, C1D, C1QTNF4, C2CD4D, C3orf38, C9orf78,
CAMLG, CAND1, CASC3, CCDC144A, CCDC88B, CD2BP2, CDC25A, CDC25B, CEPT1, CFDP1, CHCHD5, CHTF18, CHTF8, CIAO2A, CIRSR, CIT, CLCC1, CMC1, CNN2, COASY, COMT, CTC1, CTDNEP1, CUL2, CWC25,
DCAF15, DCTN1, DDA1, DDX17, DDX19A, DNLZ, DRAP1, DSCC1, DYRK1A, E2F3, EAF1, EARS2, EDC4, EEFSEC, EFNA3, EGR2, EIF5AL1, EIF5B, ENO1, ESCO2, EXOC8, EXTL2, FAF2, FAM50A, FANCM,
FARS2, FERMT2, FLCN, FOXK1, FOXO3, FRS2, G6PD, GET1, GET4, GFM1, GLRX3, GOLGA6B, GOLGA6L6, GOLT1B, GP1BB, GZMH, H2AC7, H2BC3, H3-4, H3C11, H3C4, HAPLN2, HEATR3, HECTD1, HERC2,
HEXIM1, HJV, HNRNPA1, HNRNPA1L2, HNRNPF, HSD17B12, HSPA13, HUS1, IMMT, INTS13, INTS14, INTS15, ITGAV, ITGB5, JMJD6, JTB, KCNJ9, KCTD10, KDM8, KIF14, KLF16, KPNA2, KRAS, KRTAP10-9, KRTAP5-3,
LAMTOR1, LAMTOR4, LARP7, LARS2, LCE1B, LEMD2, LENG8, LGALS9, LGALS9B, LIG1, LIN54, LMNA, LRRC37B, LSM12, LSM14A, MAEA, MAP2K3, MAPK14, MAPKAP1, MEMO1, METTL1, MIOS, MIX23, MRE11, MRPL12,
MRPL14, MRPL23, MRPL28, MRPL42, MRPL47, MRPS15, MRPS27, MRPS35, NAA35, NASP, NDE1, NFATC2IP, NFE2L3, NPB, NPEPPS, NPM3, NSMCE1, NSMCE2, NSRP1, NUDT16L1, NUP35, ORC3, OXSM, PAK2, PARS2,
PDCL, PDCL3, PFDN4, PNISR, PNKP, POLE3, POLE4, POLR1G, POLR3D, POM121, POTEF, PPARGC1B, PPP1CC, PRAMEF18, PRCC, PRDM10, PRKAR1A, PRORP, PRUNE1, PSMF1, PTBP1, PTK2, PTTG1, PYM1, QRSL1,
RAD54L2, RANBP3, RBM12, RELA, RFC1, RICTOR, RMI2, RNF123, RNF40, RPRD1B, RSPH9, RTRAF, SCG5, SCRT1, SEPSECS, SFTA2, SHLD2, SHOC2, SLC25A38, SLC25A5, SLC39A10, SMCHD1, SMIM3, SMS, SNRNP48,
SNRPA, SPAG5, SPCS1, SRRM2, SSBP3, STN1, SUPT3H, SURF4, SUZ12, SVBP, TACC3, TADA2A, TAF1D, TBL1XR1, TCERG1, TEAD3, TEFM, TEN1, THOC6, TMCO6, TNPO1, TOR2A, TPRKB, TRAPPC13, TRMT10C,
TRMT6, TRMT61A, TSEN34, TUFM, TXNRD1, TYRO3, UBA5, UBA6, UBB, UBE2H, UBE2S, UBE3D, UNC45A, UNC50, UQCR11, USB1, USP1, USP18, UTP14A, VCL, VEZT, VPS16, VPS39, VPS52, VPS53,
VPS54, VTI1B, WAC, WDR26, WDR4, WDR48, WDR59, WDR73, WWTR1, XRCC1, XRCC2, YEATS2, YIPF5, YPEL3, ZC3H13, ZFC3H1, ZNF511, ZNF593, ZNFX1, ZNHIT1, ZZZ3
